# Retinal Vascular Disease

Organism: Homo sapiens
Source: miEAA, HMDD precursor

microRNAs (3):
hsa-mir-187, hsa-mir-200b, hsa-mir-200c
